Gene set: PMC11278853__F1
Species: Homo sapiens
Database: Harmonizome dataset PFOCR Pathway Figure Associations 2024
Description: Schematic illustration depicting the potential anti-inflammatory effects of hypolipidemic agents primarily targeting LDL-C reduction (Pathway Figure Optical Character Recognition, )
Study: PMC11278853
Link: https://pfocr.wikipathways.org/figures/PMC11278853__F1.html
Set type: pathway
Association: protein-pathway associations extracted from figures in published literature
Measurement: association by literature curation

Genes (7):
ACLY HMGCR ICAM1 NLRP3 PCSK9 VCAM1 VEGFA
